glutaminyl-tRNA aminoacylation
Xenopus laevis, Gene Ontology annotations

The process of coupling glutamine to glutaminyl-tRNA, catalyzed by glutaminyl-tRNA synthetase. The glutaminyl-tRNA synthetase is a class-I synthetase. The activated amino acid is transferred to the 2'-OH group of a glutamine-accetping tRNA. The 2'-O-aminoacyl-tRNA will ultimately migrate to the 3' position via transesterification.

Identifier: GO:0006425
Parent terms: is a tRNA aminoacylation for protein translation
Aspect: biological process
Evidence codes: IEA electronic annotation

Genes annotated directly (1):
- qars1.L (glutaminyl-tRNA synthetase 1 L homeolog): acts upstream of or within, IEA
